Organism: Mus musculus
Source: Mouse Genome Informatics, Mammalian Phenotype annotations of single-gene genotypes

Genes whose perturbation gives this phenotype (3):
- Hnf1a (HNF1 homeobox A): Hnf1a<tm1Mya>/Hnf1a<tm1Mya> PMID:8598044; Hnf1a<tm2Mya>/Hnf1a<tm2Mya> PMID:8598044
- Cpa1 (carboxypeptidase A1, pancreatic): Cpa1<tm1.1Satom>/Cpa1<tm1.1Satom> PMID:30045879
- Prodh2 (proline dehydrogenase (oxidase) 2): Prodh2<em1Jkni>/Prodh2<em1Jkni> PMID:31821850

Phenotype: increased circulating hydroxyproline level
increase in the amount per unit of blood of hydroxyproline, a non-proteinogenic alpha-amino acid that is a major component of collagen and plays a key role in the stability of the collagen triple helix
Identifier: MP:0030681
Synonyms: hydroxyprolinaemia; hydroxyprolinemia
Parent terms: is a increased circulating amino acid level; is a increased hydroxyproline level; is a abnormal circulating hydroxyproline level
